Organism: Homo sapiens
Source: Rat Genome Database disease ontology annotations
Evidence codes: EXP inferred from experiment; IAGP association of genotype and phenotype; ISS sequence or structural similarity

Genes annotated directly (2):
- DOCK8 (dedicator of cytokinesis 8): IAGP PMID:29058101
- FOXP3 (forkhead box P3): EXP from CTD PMID:27783946; IAGP from ClinVar; IAGP from OMIM; 19 more

Disease: immune dysregulation-polyendocrinopathy-enteropathy-X-linked syndrome
An autoimmune disease that is characterized by onset in infancy of refractory diarrhea, endocrinopathies, type 1 diabetes mellitus, and dermatitis that has material basis in X-linked recessive mutation in the forkhead box P3 (FOXP3) gene on chromosome Xp11.
Identifier: DOID:0090110
Synonyms: autoimmune enteropathy type 1; autoimmunity-immunodeficiency syndrome, X-linked; Diabetes Mellitus, Congenital Insulin-Dependent, with Fatal Secretory Diarrhea; Diarrhea, Polyendocrinopathy, Fatal Infection Syndrome, X-Linked; DMSD; Enteropathy, Autoimmune, with Hemolytic Anemia and Polyendocrinopathy
Parent terms: is a secretory diarrhea; is a X-linked recessive disease; is a syndrome; is a autoimmune disease; is a type 1 diabetes mellitus
